AZACITIDINE
Homo sapiens, Enrichr library DGIdb Drug Targets 2024

Set type: protein targets of a drug or compound
Resource: https://dgidb.org/

Genes (24):
- ALDH1A1 (aldehyde dehydrogenase 1 family member A1)
- AR (androgen receptor)
- ATAD5 (ATPase family AAA domain containing 5)
- CBL (Cbl proto-oncogene)
- CDA (cytidine deaminase)
- DNMT1 (DNA methyltransferase 1)
- DNMT3A (DNA methyltransferase 3 alpha)
- FLT3 (fms related receptor tyrosine kinase 3)
- GMNN (geminin DNA replication inhibitor)
- HBB (hemoglobin subunit beta)
- HTT (huntingtin)
- IDH1 (isocitrate dehydrogenase (NADP(+)) 1)
- KRAS (KRas proto-oncogene, GTPase)
- MTHFR (methylenetetrahydrofolate reductase)
- NFE2L2 (NFE2 like bZIP transcription factor 2)
- NR3C1 (nuclear receptor subfamily 3 group C member 1)
- PTPN11 (protein tyrosine phosphatase non-receptor type 11)
- RORC (RAR related orphan receptor C)
- SMAD3 (SMAD family member 3)
- TET2 (tet methylcytosine dioxygenase 2)
- THPO (thrombopoietin)
- TP53 (tumor protein p53)
- TYMS (thymidylate synthetase)
- XRCC1 (X-ray repair cross complementing 1)
